Organism: Mus musculus
Source: miEAA, miRTarBase mature

microRNAs (2):
- mmu-miR-181b-5p
- mmu-miR-9-5p

microRNA set: Snx25
